Phenotype: abnormal ear rotation
Species: Mus musculus
Database: Mouse Genome Informatics, Mammalian Phenotype annotations of single-gene genotypes
Description: outer ears that are positioned such that the ears are turned relative to the anterior-posterior body axis, but the ears emerge from the head at the usual position
Identifier: MP:0003713
Parent terms: is a abnormal ear position
Child terms with annotated genes: anteriorly rotated ears (1)

Genes whose perturbation gives this phenotype (1):
- Hc (hemolytic complement): He/He<+>

Further genes annotated to more specific terms (1):
- Ednra (endothelin receptor type A)
